Transcription factor: ZBTB39 (zinc finger and BTB domain containing 39)
Species: Homo sapiens
Database: ChEA3 tissue library, colon
Content: genes co-expressed with the factor in samples of this tissue

Co-expressed genes (300):
GEMIN5 ZBTB9 SUPT16H ZNF367 GTF3C4 XPO5 DHX9 UBFD1 SLC39A6 PLK4 PFKM NUP188 PTPN11 IPO5 CEP85 KDM1A POLR1E TRIM37 CBX2 NCAPD3 TSSK5P XRCC5 MTHFD1L IPO9 NCAPG
TOPBP1 WDR43 COIL WDCP SMG8 RRM1 SMARCC1 HAUS6 CCT8 RRP1B QSOX2 PARP1 PPAT ARHGAP11A AHCTF1 CKAP5 DDX21 SERBP1 NCAPD2 EME1 SF3B3 KPNB1 MCM3 ICE1 WDR3
UTP18 GTPBP4 MIEF1 DNMT1 DDX47 CSNK2A2 CHD4 ZNF146 RFWD3 EXO1 SSRP1 PCGF6 EIF3A NAT10 BAZ1B MCM2 IPPK RACGAP1 MCMBP AGO1 PGAM5 XRN2 RBM12 CCNJ POLR3G
SET CENPF LMNB2 HASPIN PRPF4 WDR75 CCT2 PRC1 NUP160 MCM4 FBXO45 LDHB GMPS ATP6V1E2 RAN HEATR6 NUP153 AADAT CDCA4 CDC25A ILF2 TICRR NAA15 ELP1 CDC7
POLR1B CDC6 GEMIN4 KPNA2 FOXK2 SRSF1 UHRF1 CCT3 SNRNP200 BUB1 ORC1 MCM5 TWNK NUP93 TASOR2 MAD2L1 SMIM13 CDK2 EFTUD2 MCTS2 RPS6KB1 NCAPG2 BIRC5 BUB3 MSH2
SOCS7 CAMSAP1 RPA1 MCM10 RAD23B CCT7 ATMIN PBK TRAP1 DHX40 CBX1 NOC3L CCT6A FAM234B NKRF RP11-598P20.3 AP3M2 RPRD1A PRPF8 EXOSC9 TPX2 NEMP1 NAA25 CAD POLR2B
DEPDC1B CSNK2A1 MCM6 TXLNG SHCBP1 MATR3 GTF3C1 UBE2O MTHFD2 CRKL CKAP2L NOP14 ESF1 TFDP1 RFC1 ADNP2 ZNF317 MKI67 EPOP UTP25 DTL CENPI BMS1 HMGXB4 NUSAP1
POMGNT2 YEATS2 MCIDAS CSE1L RBAK IARS1 USP13 IPO7 C4orf46 DDX46 CIP2A WDHD1 MAK16 TMPO SPAG5 ABCE1 TSPAN5 ABCF2 DCLRE1A CAPRIN1 KIF4A KIF23 CDK1 ZNF48 CLSPN
AGPAT5 COX15 ANAPC1 TYW3 ERCC6L DBIL5P SMC3 CHAF1A PGBD1 NUCLEOLIN SHMT2 PHF13 PAX9 NUP205 DNAJC9 HNRNPR URB1 PHKA1 POLR3H NONO TBC1D30 KIF14 PDCD2 TMX2P1 KIF2C
FBXO5 E2F3 ETF1 TGS1 POLR1A HSPD1 PAICS XPOT ALKBH8 PARP2 PSIP1 CDCA2 DCTN4 ZNF286A GRPEL2 UNG TUBGCP3 LRRC58 TCP1 NUDT5 TLK2 DHX33 LL22NC03-80A10.6 DLGAP5 RP11-155G14.5
QTRT2 AEN TAF5 DDB1 GTF3C3 STIP1 SMKR1 ZBTB6 EIF3D GINS1 GINS2 BLM NUP107 HSP90AB1 RIOK1 BCLAF1 KBTBD4 PSMD11 DYNC1LI1 CBFB AGBL5 CBX8 MTERF3 ZNF670 RNMT
AASDHPPT TNPO1 MARS1 AUNIP EIF4G1 GART BUB1B DDIAS ELAC2 POLR1F KIF11 TSN PDCD11 CKAP2 NUP50 CCT4 ANKRD40 DDX10 PIP5K1A DCAF1 TSR1 HS6ST2 TEX10 CCT5 ZNF202
